regulation of cytokine production
Rattus norvegicus, Gene Ontology annotations

Any process that modulates the frequency, rate, or extent of production of a cytokine.

Identifier: GO:0001817
Synonyms: regulation of cytokine anabolism; regulation of cytokine biosynthesis; regulation of cytokine formation; regulation of cytokine synthesis
Parent terms: is a regulation of gene expression; is a regulation of multicellular organismal process
Regulates: regulates cytokine production
Child terms with annotated genes: negative regulation of cytokine production (393); positive regulation of cytokine production (562); regulation of cytokine production involved in immune response (109); regulation of vascular endothelial growth factor production (45); regulation of type I interferon production (140); regulation of chemokine production (120); regulation of connective tissue growth factor production (2); regulation of granulocyte macrophage colony-stimulating factor production (15); regulation of hepatocyte growth factor production (2); regulation of type II interferon production (128); regulation of interleukin-1 production (147); regulation of interleukin-10 production (74); regulation of interleukin-12 production (67); regulation of interleukin-13 production (21); regulation of interleukin-15 production (1); regulation of interleukin-16 production (3); regulation of interleukin-17 production (52); regulation of interleukin-18 production (13); regulation of interleukin-2 production (67); regulation of interleukin-21 production (6); regulation of interleukin-22 production (1); regulation of interleukin-23 production (10); regulation of interleukin-3 production (3); regulation of interleukin-4 production (36); regulation of interleukin-5 production (21); regulation of interleukin-6 production (210); regulation of interleukin-7 production (1); regulation of interleukin-8 production (101); regulation of type III interferon production (5); regulation of transforming growth factor beta production (39); regulation of granzyme B production (2); regulation of fibroblast growth factor production (13); regulation of platelet-derived growth factor production (3); regulation of interleukin-33 production (3); regulation of interleukin-34 production (2); regulation of interleukin-32 production (3); regulation of cytokine production involved in inflammatory response (79); regulation of glial cell-derived neurotrophic factor production (2); regulation of macrophage colony-stimulating factor production (7); regulation of tumor necrosis factor superfamily cytokine production (233); regulation of endothelin production (5)
Aspect: biological process
Further genes annotated only to more specific terms: 869
Evidence codes: IBA biological aspect of ancestor; IEA electronic annotation; IMP mutant phenotype; ISO sequence orthology; ISS sequence or structural similarity

Genes annotated directly (12):
- Ahr (aryl hydrocarbon receptor): involved in, IMP PMID:33766215
- Casp8 (caspase 8): involved in, ISS; ISO
- Ccn4 (cellular communication network factor 4): involved in, ISO
- F11r (F11 receptor): involved in, ISO
- Litaf (lipopolysaccharide-induced TNF factor): acts upstream of or within, ISO | involved in, IBA
- Lrrc19 (leucine rich repeat containing 19): involved in, IEA; ISO
- Ltf (lactotransferrin): involved in, ISO
- Lyn (LYN proto-oncogene, Src family tyrosine kinase): involved in, ISS; ISO
- Sphk1 (sphingosine kinase 1): involved in, IEA
- Sphk2 (sphingosine kinase 2): involved in, IEA
- Stat3 (signal transducer and activator of transcription 3): involved in, IEA
- Traf3 (Tnf receptor-associated factor 3): involved in, IEA; ISO

Genes annotated directly: acts upstream of or within, ISO (12):
- Ankrd2 (ankyrin repeat domain 2)
- Elf1 (E74 like ETS transcription factor 1)
- Gata3 (GATA binding protein 3)
- Gpam (glycerol-3-phosphate acyltransferase, mitochondrial)
- Iqgap1 (IQ motif containing GTPase activating protein 1)
- Jph4 (junctophilin 4)
- Map2k3 (mitogen activated protein kinase kinase 3)
- Socs1 (suppressor of cytokine signaling 1)
- Ticam2 (TIR domain containing adaptor molecule 2)
- Ubash3a (ubiquitin associated and SH3 domain containing, A)
- Zbtb32 (zinc finger and BTB domain containing 32)
- Zfp287 (zinc finger protein 287)

Genes annotated directly: involved in, IBA (30):
- Bcl6 (BCL6, transcription repressor)
- Btn1a1 (butyrophilin, subfamily 1, member A1)
- Btnl10 (butyrophilin like 10)
- Btnl12 (butyrophilin-like 12)
- Btnl2 (butyrophilin-like 2)
- Btnl4 (butyrophilin-like 4)
- Btnl9 (butyrophilin-like 9)
- Cd276 (Cd276 molecule)
- ENSRNOG00000063827
- ENSRNOG00000067562
- Hic2 (HIC ZBTB transcriptional repressor 2)
- Icoslg (inducible T-cell co-stimulator ligand)
- Mog (myelin oligodendrocyte glycoprotein)
- Patz1 (POZ (BTB) and AT hook containing zinc finger 1)
- Skint1 (selection and upkeep of intraepithelial T cells 1)
- Skint10 (selection and upkeep of intraepithelial T cells 10)
- Skint8 (selection and upkeep of intraepithelial T cells 8)
- Vtcn1 (V-set domain containing T cell activation inhibitor 1)
- Zbtb14 (zinc finger and BTB domain containing 14)
- Zbtb17 (zinc finger and BTB domain containing 17)
- Zbtb2 (zinc finger and BTB domain containing 2)
- Zbtb24 (zinc finger and BTB domain containing 24)
- Zbtb33 (zinc finger and BTB domain containing 33)
- Zbtb37 (zinc finger and BTB domain containing 37)
- Zbtb45 (zinc finger and BTB domain containing 45)
- Zbtb6 (zinc finger and BTB domain containing 6)
- Zfp3 (zinc finger protein 3)
- Zfp358 (zinc finger protein 358)
- Zfp619l1 (zinc finger protein 619 like 1)
- Zfp865 (zinc finger protein 865)
